GO0005083 small gtpase regulator activity
Homo sapiens, miEAA, miRWalk GO mature

microRNAs (47):
- hsa-let-7a-5p
- hsa-let-7b-5p
- hsa-let-7c-5p
- hsa-miR-1-3p
- hsa-miR-103a-3p
- hsa-miR-106b-5p
- hsa-miR-122-5p
- hsa-miR-1226-3p
- hsa-miR-1301-3p
- hsa-miR-130b-3p
- hsa-miR-141-3p
- hsa-miR-149-5p
- hsa-miR-155-5p
- hsa-miR-16-5p
- hsa-miR-17-5p
- hsa-miR-183-5p
- hsa-miR-186-5p
- hsa-miR-18a-3p
- hsa-miR-192-5p
- hsa-miR-193b-3p
- hsa-miR-19b-3p
- hsa-miR-200a-3p
- hsa-miR-200b-3p
- hsa-miR-200c-3p
- hsa-miR-204-5p
- hsa-miR-215-5p
- hsa-miR-222-3p
- hsa-miR-26b-5p
- hsa-miR-29b-3p
- hsa-miR-328-3p
- hsa-miR-335-5p
- hsa-miR-375-3p
- hsa-miR-425-5p
- hsa-miR-429
- hsa-miR-484
- hsa-miR-550a-3p
- hsa-miR-615-3p
- hsa-miR-628-3p
- hsa-miR-744-5p
- hsa-miR-760
- hsa-miR-9-5p
- hsa-miR-92a-3p
- hsa-miR-92b-3p
- hsa-miR-93-3p
- hsa-miR-93-5p
- hsa-miR-98-5p
- hsa-miR-99a-5p
